ZBTB24 (zinc finger and BTB domain containing 24)
Homo sapiens, ChEA3 tissue library, brain

Content: genes co-expressed with the factor in samples of this tissue

Co-expressed genes (300):
OR56A5, ADH1A, RP11-383J24.2, DDI1, HELLS, SLC9B1P2, KLF2P2, TMEM97, RP11-74K11.1, VDAC1P7, EEF1DP6, H2AC19, RPL35AP23, KRTAP12-2, SKP2, PTMA, PKMP4, ZNF519, TSR1, DAZL, STAM, NASP, RP3-435K13.1, SAG, OR4A10P,
PCM1, QSER1, AC011225.1, SMIM31, RP1-232L24.2, RP11-710E1.1, TMEM182, WDR12, TDRD5, CDC6, TRIM71, CDC14A, RP11-56H16.1, SASS6, CAMP, OR51E2, SELENOI, AC010522.1, FAT3, CHORDC1, HAUS6P1, ZZZ3, AC073551.1, PRXL2C, SMARCC1,
TTC21B, GNL2, FGD4, CCT6A3P, H2AC17, RP11-131J4.12, BMS1, UCHL3, EPB41L5, SNRNP48, CCDC138, PCBD2, DNAH7, UMPS, TLK1P1, RP11-1217F2.1, PRG2, RP11-362F19.2, RP11-347C12.1, EIF1AXP1, BLID, RP11-54D18.4, SINHCAFP1, LHFPL5, DNAH14,
CENPC, SOCS6, UTP14A, DEK, NAIP, TULP4, RP1-34B20.19, LRRC57, DDX3P1, LATS1, RP11-256K9.1, ZNF839, CIAO2A, SIGLEC15, RPSAP21, EFHB, NUCLEOLIN, LSM6, SLC9B1, WHAMMP2, PHF14, ABC7-42418200C9.1, BMS1P4, MRM2, NSUN6,
AC008280.3, MTRF1, DUSP19, RP11-62C3.8, ZNF426, XPNPEP3, RPL23AP71, MYO19, MUC21, ENTR1P2, MOGAT3, RP11-96J15.2, GTF2H2C, CASP7, EPHA6, TTF2, RPS27AP2, ZFP42, SSBP1, ZNF483, DHX36, MCPH1, UNG, RPP30, H3C12,
GDAP2, SYF2, RP11-84O12.3, RRP15, CEP350, CDHR4, ALG1L7P, CLSPN, ADGRD2, ZNF730, H2AC11, MAD2L1, PRRC2C, SUV39H2, HES5, DHTKD1, C16orf82, CA5A, MYCN, PPIG, PPP1R2P4, AC009506.2, BIRC3, OSGEPL1, SMIM7,
ZNG1A, HMGB1P3, ORC6, ABCA11P, TRMT5, RNF7, N4BP2L2, NPM1, DGKH, ISCA1P6, CRPPA, MTND5P32, ST13P12, CLEC2D, POLN, PPP1R2P10, OTC, ANKRD18A, TRIM64DP, HOXB4, ANKRD30B, DTYMK, RGS9, ZNF277, SERPINB11,
TXNDC17, SREK1IP1, RP11-520P18.1, PMS1, RPL23AP15, TLK1, NANOG, STRIP2, MYB, PABPC1P1, DNAJC21, H1-4, ENY2, CNKSR3, MAPK9, CENPH, ATAD5, TBCAP3, PRTG, PTMAP8, TMPRSS11B, MCM4, SETD2, RPL7P30, SRSF12,
LAT, CSE1L, SMC1B, MPLKIP, LRRC36, RP11-346I3.2, DCUN1D5, NUCKS1, RNF216, NPM1P5, SLF2, CDCA7, SRSF7, FZD2, CHML, SLC25A24, PNLIPP1, NPPC, CTD-3138B18.4, ZNF506, ASB3, RP11-322A17.3, HNRNPA3P6, BTBD8, RPL5P31,
HEATR1, ANKRD36BP2, THADA, PCLAF, RPL39P29, SPO11, GCM1, CWC27, CTD-2020P22.1, ADAM1B, TIMM21, SLC4A7, CENPM, ZCCHC8, MAN1A2, PCNA, KCNT2, H1-2, IRX3, NSFP1, RANBP1, ABCF1, RP11-849H4.2, PELI2, RP11-632K20.7,
RNF138, ZFP69B, CCDC66, HSPD1, RP11-524O24.2, RAD54L2, PPY, ZNF121, AK2P2, CHD1, ADAM10, CEP162, H2AC20, RGPD5, GOSR1, KLB, RP11-8L18.2, STAB1, ADK, CCNB3P1, EML2, CENATAC, DHX29, CDK11A, SEPTIN14,
UBAP2, NCBP1, ZNF727, ZNF587, BSND, IMP3, RFC1, IQANK1, EYS, SCLY, ZNF543, HAUS1, GBP4, PHC3, ICA1L, SNRPD3, FTO, IGF2BP1, RSL24D1P8, JPH1, ZNF586, SFXN2, IGDCC3, FMR1NB, YARS2
